# MYO3B (myosin IIIB)

Organism: Homo sapiens
Source: KEA3, STRING.bind library
Content: physical partners from STRING

Interacting proteins (194):
HPCAL1, CIB2, ACTR3B, CYTIP, TRAF6, SCGN, RASIP1, MPDZ, ACTA2, ARRB1, ACTL10, PDZD2, ACTA1, CALM3, CHP2, TRAF7, CABP4, PDZD11, TRPC5, USP32, USH1C, A1BG-AS1, CALB2, IGDCC3, EFCAB13,
ACTL8, SCRN1, AIF1L, CALM1, KCNIP3, ACTG2, HPCAL4, MYO6, FRMPD2, POTEM, MYO15A, HPCA, CLIP4, GUCA1B, TTN, MYH9, CALB1, SLIT2, POTED, PRKCG, POTEC, MYL6, NUDT12, ARPC2, CALML6,
CHP1, CALM2, CIB3, ACTL9, LRRC3B, DRC8, TRPC1, AIF1, MYL11, CLXN, TRAF4, EFCAB9, ARPC5L, TRPC4, OCM, MYL7, POTEH, PARD3B, ASPM, MYO1E, EFCAB6, RCVRN, MYL4, CETN2, ARRB2,
TRAF5, WHRN, MYH10, MYL12A, TRPC6, ACTL6A, RHBDL3, KCNIP4, PRKCA, TAMALIN, TESC, MYL9, NYX, POTEF, ACTL7B, SLIT1, ACTC1, GUCA1C, ACTRT1, CALML3, CETN1, RNF41, POTEB2, CALML4, PPP3R2,
GRIP1, MYH3, ACTR1B, SCRN2, MYL10, CABP5, RADIL, CALN1, CETN3, IQCB1, POTEE, TRAF1, NHERF2, PDZK1, ACTR3C, MYL12B, SYNJ2BP, CALML5, MYO1G, OCM2, LNX1, PPP3R1, OPN4, PARD3, MYL3,
ACTRT2, PDZRN4, ACTL6B, NHERF4, MYO10, IL16, VSNL1, TRAF3, NCALD, MYO19, MYL2, KCNIP1, POTEI, RNF151, DLG5, ACTR2, SAG, SLIT3, ACTR8, ARPC4, ACTR10, NHERF1, CABP1, GRID2IP, SPATA21,
ACTB, MYO9B, ARPC3, ACTR3, PDZD7, GRIP2, TRPC7, LRRC3, PATJ, POTEJ, TRAF2, CABP7, TRPC3, MYL6B, ACTRT3, LNX2, POTEG, CABP2, EFCAB3, MYL1, ACTG1, LRRC3C, EFCAB11, TNNC2, ACTL7A,
CIB1, ADGRA3, NCS1, GUCA1A, MYO7A, KCNIP2, PVALB, PDZRN3, SCRN3, PRKCB, ACTR1A, TNNC1, GOPC, ARPC5, ACTBL2, MYL5, ARR3, CIB4, EFCAB7
